Organism: Mus musculus
Source: Enrichr library MGI Mammalian Phenotype Level 4 2024
Set type: genes associated with a phenotype
Resource: http://www.informatics.jax.org/

Genes (66):
Gldc, Eloa, Serpinh1, Epb41l5, Mdm4, Apaf1, Vangl2, Tmem67, Rapgef1, Lep, Pmm2, Atp2c1, B9d1, Llgl1, Fkbp8, Ctbp2, Ift172, Gnb1, Nodal, Wdpcp, Lmo4, Ptpn11, Trim59, Cep152, Ovol2,
Notch1, Prdm15, Mib1, Crb2, Alx3, Patz1, Afdn, Aph1a, Fn1, Lemd2, Tbc1d32, Cripto, Pip5k1c, Csk, Dkk1, Ptk2, Pcnt, Flrt3, Med1, Hira, Tmem231, Dpy30, Chd7, Cnbp, Ctnnal1,
Rev3l, HLA-DOA, Mtor, G6pdx, Tctn2, Otx2, Suz12, Lrp2, Brd2, Slc31a1, Kras, Kdm2a, TP53BP2, Tctn1, Wdr11, Mycn

Gene set: Abnormal Embryonic Neuroepithelium Morphology MP:0004261
